Set: GATA2 21186366 ChIP-Seq BM-HSCs Mouse
Species: Mus musculus
Database: Enrichr library ChEA 2022
Study: PMID:21186366
Set type: target genes near binding peaks of a transcription factor in ChIP experiments
Resource: https://maayanlab.cloud/chea3/

Genes (1495):
Aatf, Abca13, Abca6, Abca7, Abca9, Abhd15, Abr, Acaca, Acsl6, Acss3, Actg1, Actn1, Actr2, Actr6, Acyp2, Adam11, Adam19, Adamts14, Adamts2, Adamts6, Adamtsl5, Adarb1, Adarb2, Adat2, Adat3,
Adck1, Adcy1, Adcy3, Ado, Adora2a, Adora2b, Adra1b, Aebp1, Aff4, Aftph, Agap2, Agpat3, Agxt2, Ahi1, Ahr, Aifm2, Aipl1, Aire, Akap1, Akap10, Akap12, Akap7, Aldh1l2, Aldh3a2, Aldh8a1,
Alkbh5, Alx1, Amdhd1, Amph, Anapc16, Ank3, Ankfn1, Ankfy1, Ankrd48, Ankrd52, Ankrd55, Ankrd9, Anks1b, Ano4, Anxa6, Aoah, Ap1b1, Ap2b1, Ap3b1, Ap3d1, Ap4s1, Apaf1, Apba3, Apc2, Apob,
Appl2, Arb2a, Arf1, Arg1, Arhgap18, Arhgap23, Arhgap27, Arhgap5, Arid3a, Arid5b, Arl1, Arl4a, Armc2, Arsg, Asb14, Asb3, Ascc1, Ascc2, Ascc3, Ascl1, Ascl4, Asf1a, Aspg, Asxl2, Atad2b,
Atcay, Atg10, Atg5, Atl1, Atoh7, Atp10b, Atp13a3, Atp2a3, Atp2b1, Atp6v1c1, Atp8b3, Atpaf2, Avil, Avpr1a, Axin2, B3galnt2, B3gnt2, B4galnt1, B4galnt2, Bahcc1, Barx1, Batf, Baz2a, Bbs10, Bcas3,
Bcl11a, Bcl11b, Bclaf1, Bcr, Bdp1, Begain, Bend3, Best3, Bhlha9, Bicc1, Bmp6, Bod1, Bptf, Brca1, Brip1, Bsg, Btbd2, Btbd7, Btg1, C1d, C1ql1, C1qtnf2, C2cd4c, C9, Cabin1,
Cabp7, Cacna1g, Cacng1, Cacng4, Cacng5, Calm1, Camk2b, Camkk1, Cand1, Canx, Cap2, Caps2, Casp14, Cast, Catsperb, Cbll1, Cbx4, Ccar1, Ccdc138, Ccdc28a, Ccdc38, Ccdc42, Ccdc57, Ccdc59, Ccdc6,
Ccdc85a, Ccdc85c, Ccdc88a, Ccdc88c, Ccl1, Ccl2, Ccm2, Ccng1, Ccnh, Ccnjl, Ccnk, Ccr7, Cct2, Cct6b, Cd164, Cd300lf, Cdc27, Cdc34, Cdc40, Cdc42ep4, Cdc42se2, Cdc50b, Cdh23, Cdhr3, Cdk1,
Cdk12, Cdk17, Cdk19, Cdk5r1, Cdkal1, Cdkl3, Cdkn3, Cdrt4, Celf5, Cenpo, Cenpv, Cep290, Cep68, Cfd, Cfl2, Chac2, Chchd10, Chga, Chmp6, Chpt1, Chrd, Chrm3, Chst11, Chst3, Cimap1d,
Cirbp, Cisd1, Cited2, Ckap4, Ckb, Clec14a, Clint1, Clmn, Clvs2, Cmya5, Cnksr3, Cnn2, Cnot2, Cnot6, Cnot8, Cnrip1, Cntnap3, Cntrob, Cobl, Coch, Col10a1, Col13a1, Col18a1, Col1a1, Col23a1,
Col6a1, Col6a2, Coq10a, Coro6, Cox10, Cpeb4, Cplx2, Cpm, Cpsf6, Cradd, Creb3l3, Crhr1, Crlf3, Cry1, Csf2, Csmd3, Csnk1g2, Csrp2, Cstb, Ctdsp2, Ctnna3, Cuedc1, Cxcl14, Cyb561, Cyb5d2,
Cyfip2, Cyp46a1, Cyth1, Daam1, Dact1, Dapk1, Dazap1, Dbnl, Dcbld1, Dcn, Dct, Dctn2, Ddc, Ddit3, Ddit4, Ddo, Ddt, Ddx1, Ddx21, Ddx50, Ddx52, Ddx56, Derl3, Dgka, Dgkb,
Dgke, Dgkh, Dhrs7, Dhrs7c, Dhx40, Dhx8, Dicer1, Dio2, Dio3, Dip2a, Dip2c, Diras1, Dlk1, Dlx4, Dna2, Dnajb12, Dnajb9, Dnajc12, Dnmt3a, Dnmt3l, Doc2b, Dock2, Dock4, Dohh, Dot1l,
Dram1, Dse, Dsp, Dtnb, Dtnbp1, Dusp14, Dusp22, Dusp6, Dyrk2, E2f6, E2f7, Eapp, Ebf1, Echdc1, Edar, Eea1, Efcab3, Efcab5, Efcab9, Efemp1, Efna2, Egfr, Egln3, Egr2, Ehbp1,
Eid3, Eif4ebp2, Eif4enif1, Elac2, Elane, Emid1, Eml5, Eml6, Engase, Enpp1, Enpp2, Enpp3, Enpp7, Hlf, Epdr1, Epm2a, Epn2, Epyc, Erbb3, Erh, Erlec1, Ern1, Esr1, Esr2, Esrrb,
Esyt1, Etaa1, Etv1, Etv4, Evl, Ewsr1, Eya4, F13a1, F2rl2, Fabp6, Fabp7, Fam110c, Fam114a2, Fam13c, Fam161a, Fam162b, Fam184a, Fam20a, Fam50b, Fancl, Fasn, Fat2, Fbln5, Fbp1, Fbxl20,
Fbxl7, Fbxo30, Fbxo33, Fbxo47, Fbxo48, Fbxo5, Fbxo7, Fbxw11, Ferd3l, Fermt2, Fgd6, Fgf12, Fgf18, Fgf22, Fig4, Fignl1, Flrt2, Fnip1, Fos, Foxc1, Foxf2, Foxi1, Foxk2, Foxn3, Foxo3,
Frk, Frmd6, Frs2, Fscb, Fstl3, Fstl4, Ftcd, Fuca2, Fyn, Fzr1, G2e3, Gabra1, Gabra6, Gabrb2, Gabrg2, Gabrp, Gadd45b, Gadd45g, Gal3st1, Galnt10, Galnt4, Gamt, Gap43, Gas2l3, Gas7,
Gcc2, Gcnt4, Gdf10, Gdf11, Gdf7, Gdnf, Gdpd1, Gemin5, Gfod1, Gfpt2, Ggt5, Ggt6, Ghdc, Gipc3, Gja1, Gje1, Glipr1, Glipr1l1, Glipr1l2, Glra1, Glt8d2, Gmnn, Gmpr, Gna11, Gna13,
Gna15, Gnaz, Gng4, Gng7, Gngt2, Gnptab, Gns, Golm1, Gopc, Gosr1, Gpatch8, Gphb5, Gphn, Gpr137b, Gpr22, Gpr6, Gpr65, Gpr68, Gpr75, Gprc6a, Gpx3, Gpx4, Grap, Grb10, Grb2,
Gria1, Grik2, Grin2c, Grin3b, Grip1, Grm1, Gsc, Gstt1, Gstt2, Gstt4, Gtf2a1, Gtf3c6, Gtpbp4, Gzmm, Hace1, Hacl2, Hal, Hand1, Havcr1, Havcr2, Hbp1, Hbq1a, Hbs1l, Hcfc2, Hcn2,
Hdac2, Hdac9, Hddc2, Hdgfl1, Heatr1, Heatr6, Hebp2, Heca, Hectd1, Helb, Helz, Herc4, Hey2, Hic1, Hint3, Hivep2, Hk1, Hkdc1, Hmg20b, Hmga2, Hmgcr, Hnf1b, Hnrnph1, Hnrnph3, Cpd,
Hormad2, Hoxb1, Hoxb13, Hpcal1, Hs1bp3, Hs3st3a1, Hs3st3b1, Hs3st5, Hsd17b3, Hsd17b6, Hsf2, Hsp90b1, Hspa4, Hspb3, Htr2a, Hus1, Hus1b, Dap, Icam2, Id2, Ifng, Ifngr1, Ifrd1, Igf1, Igf2bp1,
Igfbp1, Igfbp3, Igfbp4, Ikbip, Ikzf1, Ikzf3, Il12b, Il13, Il20ra, Il22, Il22ra2, Il23a, Il4, Il5, Il9r, Immp2l, Inhba, Inhbc, Inhbe, Insm2, Ints2, Ints6, Ipcef1, Ipmk, Irak3,
Irf1, Irx1, Irx4, Isca2, Itga2b, Itga7, Itgb2, Itgb3, Itk, Itpk1, Itsn2, Iyd, Jdp2, Jmjd1c, Jsrp1, Katna1, Kcnc2, Kcnf1, Kcnh5, Elk3, Kcnip1, Kcnj12, Kcnj16, Kcnj2, Kcnmb1,
Kcnmb4, Kcnq3, Kcns3, Kdm6b, Kera, Kidins220, Kif13a, Kif1c, Kif26a, Kif2b, Kif5a, Klf11, Klf16, Klf5, Klf6, Klhl29, Kpna2, Kpnb1, Kremen1, Krr1, Krtap10-10, Krtap10-4, Krtap12-1, Krtap4-6, Ksr1,
L3mbtl3, Lama2, Lama4, Laptm4a, Larp1, Lats1, Lcp2, Dld, Leap2, Lemd3, Lgals9, Lgr5, Lhx1, Lif, Lig3, Lilrb4a, Limd2, Limk2, Lims1, Lin28b, Lin52, Lin7a, Lingo3, Llgl1, Llph,
Lpin1, Lrig3, Lrp1, Lrp11, Lrrc10, Lrrc20, Lrrc3, Lrrc59, Lrrc9, Lrriq1, Lrrtm3, Lsm11, Lss, Lta4h, Ltbp2, Ltc4s, Ltv1, Luc7l3, Lum, Lyrm7, Lyst, Madcam1, Maml1, Map2k2, Map2k3,
Map2k6, Map3k14, Map3k5, Map3k9, Map4k5, Mapk9, Mapt, Marcks, Mat2b, Matk, Max, Mbd3, Mbd6, Mboat1, Mboat2, Mbtd1, Mcm3ap, Mcm9, Mdga2, Mdh1, Mdm2, Med1, Med13, Med16, Med23,
Med9, Meis1, Meox1, Meox2, Metap2, Metrnl, Mex3d, Mfap3, Mgat4c, Mgat5b, Mical1, Midn, Mier2, Mif, Mipol1, Mknk2, Mmd, Mmp11, Mmp19, Mmrn2, Mnat1, Mnt, Mgat1, Mon2, Moxd1,
Mpg, Mprip, Mrc2, Mrm1, Mrpl45, Mrps24, Msi2, Msrb3, Psap, Mthfd1l, Mtmr3, Mtrf1l, Myb, Mybpc1, Mycn, Myct1, Myf5, Myf6, Myh10, Myh13, Myh2, Myh3, Myl6, Myl6b, Myl7,
Mylip, Mylk4, Myo10, Myo18a, Myo1a, Myo1d, Myo1g, Myocd, Mypn, Myt1l, Naa30, Nab2, Naca, Nacad, Nampt, Nap1l1, Nav3, Nbas, Ncln, Ncoa1, Ncoa7, Ncor1, Ndel1, Drg1, Ndufa12,
Ndufs7, Nedd1, Nedd9, Nefh, Neurod2, Neurod4, Neurog3, Nf1, Nf2, Nfic, Nfyb, Ngfr, Nhlrc1, Nhp2, Nhsl1, Nid1, Nid2, Nin, Nipal4, Nkain2, Nkx2-1, Nlk, Nln, Nmbr, Nme1,
Nme2, Nmur2, Nodal, Nog, Nol10, Nol11, Nol7, Nos2, Nova1, Npas3, Npc1l1, Npepps, Npffr1, Npm1, Nprl3, Nr1h4, Nr2c1, Nr2e1, Nrbf2, Nrsn1, Nrxn3, Nsf, Nsg2, Nt5c1b, Nt5dc1,
Nt5dc3, Nt5m, Ntn1, Ntn4, Nts, Nuak1, Nudcd3, Nudt4, Nufip2, Numb, Nup107, Nup37, Nup43, Nup88, Nus1, Nxn, Nxph3, Nxph4, Oaz1, Obscn, Oc90, Odc1, Odf4, Ogdh, Oit3,
Olig3, Omg, Onecut3, Oprm1, Os9, Osbp2, Osbpl8, Osm, Osr1, Ostm1, Otx1, P4ha1, P4ha2, Pa2g4, Pafah1b1, Pah, Palm, Pank3, Papola, Papolg, Patz1, Pawr, Pax9, Pbld1, Pcbd1,
Pcbp3, Pcdh15, Pcdh20, Pcmt1, Pcnt, Pcsk1, Pcsk4, Pctp, Pde7b, Pdss2, Pdxk, Pecam1, Peli1, Pelp1, Pemt, Perp, Pex13, Pex3, Pex7, Pfkl, Ggt1, Pgs1, Phactr1, Phactr2, Phf12,
Phf2, Phlda1, Phyhipl, Pias4, Pigl, Pik3cg, Pik3ip1, Pik3r6, Pip4k2c, Pip5k1c, Pipox, Pitpna, Pitpnc1, Pitpnm3, Pitrm1, Pkib, Pla2g12b, Pla2g3, Plagl1, Pld6, Plec, Plek, Plekhg1, Plekhg3, Plekhj1,
Plekhm1, Plk5, Pln, Plxdc1, Plxnc1, Pmch, Pno1, Pnpt1, Poc1b, Poc5, Pofut2, Polm, Polr2e, Polr3a, Polr3b, Polrmt, Pom121l12, Popdc1, Popdc3, Ppa1, Ppfia2, Ppia, Ppif, Ppil4, Ppil6,
Ppm1a, Ppm1e, Ppm1h, Ppp1r12a, Ppp1r13b, Ppp1r14c, Ppp1r3g, Ppp2ca, Ppp2r3c, Ppp2r5c, Ppp2r5e, Ppp3r1, Prdm1, Prdm4, Prep, Prf1, Prima1, Prkar2b, Prkca, Prkd1, Prmt2, Proca1, Prox2, Prps1l1, Prpsap2,
Prss38, Prtn3, Psma6, Psmc1, Psme4, Psmg4, Ptbp1, Ptchd3, Ptger2, Ptges3, Ptpn21, Ptprb, Ptprk, Ptprq, Ptprr, Pttg1, Pttg1ip, Pum2, Purb, Pwp1, Pwp2, Pwwp2a, Pmp22, Pygl, Qrsl1,
Qtgal, R3hdm2, Rab11fip4, Rab21, Rab32, Rab36, Rab3c, Rab3ip, Rabep1, Rad50, Rad51ap2, Raet1e, Rai1, Ralgapa1, Ramp3, Ranbp17, Ranbp2, Rap1b, Rap1gap2, Rap2a, Rapgef5, Rapgef6, Rasgef1c, Rasl10a, Rassf3,
Rassf9, Rbms2, Rcvrn, Pan2, Rdh14, Rdh16, Reep3, Reep6, Rel, Reps1, Rev3l, Rexo1, Rffl, Rfx4, Rfx6, Rgs17, Rgs6, Rgs9, Rhbdd3, Rhbdf1, Rhbdl3, Rhob, Rhobtb1, Rhot1, Ric8b, Rictor,
Rin3, Rmnd1, Rnd2, Rnf112, Rnf126, Rnf130, Rnf144a, Rnf144b, Rnf145, Rnf146, Rnf185, Rnf217, Rnf41, Rnft1, Rock2, Ros1, Rpa1, Rpf2, Rph3al, Rpl10l, Rpl30, Rpl38, Rps12, Rps15, Rps26,
Rps27a, Rps29, Rptor, Rreb1, Rrm2, Rrp1, Rsph4a, Rspo3, Rtkn2, Rtn1, Rtn4, Rtn4ip1, Rtn4rl1, Rufy1, Rufy2, Rwdd1, S100b, S1pr4, Samd3, Samd5, Sap30l, Sar1a, Sar1b, Sarnp, Sash1,
Sav1, Saxo6, Sbno2, Scamp4, Scel, Scfd1, Scgb3a1, Scgn, Scin, Scml4, Scpep1, Scyl2, Sdc1, Sdk2, Sdr9c7, Sec14l1, Sec14l4, Sec23a, Sec61g, Sec63, Sel1l, Sema4d, Serinc1, Serp2, Spic,
Serpind1, Sertad2, Sesn1, Setd3, Aig1, Sf3a1, Sf3a2, Sf3b5, Sfi1, Sgcd, Sgk1, Sgpl1, Sgta, Sh3pxd2b, Sh3rf3, Sh3yl1, Shc2, Shisa6, Shprh, SI, Sim1, Sipa1l1, Sirt1, Six4, Six6,
Skap1, Slc16a10, Slc16a7, Slc16a9, Slc17a8, Slc19a1, Slc1a4, Slc1a6, Slc22a16, Slc22a5, Slc24a4, Slc25a16, Slc25a19, Slc25a3, Slc26a11, Slc26a3, Slc26a4, Slc29a3, Slc2a12, Slc30a5, Slc35d3, Slc35e3, Slc35f1, Slc36a1, Slc36a3,
Slc38a12, Slc39a11, Slc39a3, Slc41a2, Slc43a2, Slc47a1, Slc47a2, Slc5a8, Slc6a15, Slc6a4, Slit3, Smarcb1, Smarcc2, Smc6, Smg6, Smpd2, Smpdl3a, Smtn, Smurf2, Snap47, Snrpd3, Snrpf, Sntg2, Snx11, Snx13,
Snx3, Snx6, Sobp, Socs2, Socs3, Socs7, Sos2, Sostdc1, Sox11, Sox30, Sp4, Spaca3, Spag9, Sparc, Spata7, Spmap2, Spns2, Spock2, Spop, Spred2, Srcin1, Srebf1, Srgap1, Srgn, Ssbp2,
Ssh2, Ssr1, Sstr1, Stab2, Stac3, Stat2, Stat3, Stat5a, Stat5b, Stat6, Stc2, Stk10, Stk11, Stk3, Stox1, Strn3, Stx11, Stx7, Stx8, Stxbp4, Stxbp5, Stxbp6, Sumo3, Sun3, Supt4a,
Supv3l1, Susd2, Sycp3, Syde1, Syn3, Syne1, Synrg, Syt1, Syt16, Taar1, Taar2, Taar5, Taar6, Taar9, Tab2, Tac4, Tacr2, Tada2a, Taf15, Taf1b, Tanc2, Taok1, Tbata, Tbc1d10a, Tbc1d15,
Tbc1d16, Tbc1d30, Tbc1d7, Tbc1d9b, Tbk1, Tbpl1, Tbx2, Tbx4, Tbxa2r, Tc2n, Tcf21, Tcf3, Tcf7, Tcp11l2, Tdg, Tecpr2, Tekt1, Tekt3, Tektl1, Tet1, Tex14, Tex2, Tfam, Tgfb3, Thap2,
Themis, Thoc5, Thop1, Thrb, Timd4, Timeless, Timm13, Timm22, Timp3, Tjp3, Tle2, Tle6, Tlk2, Tlx3, Tmbim4, Tmc6, Tmcc3, Tmed10, Tmem100, Tmem132e, Tmem17, Tmem18, Tmem19, Tmem200a, Tmem220,
Tmem26, Tmem92, Tmem97, Tmpo, Tmprss9, Tmt1b, Tmtc2, Tmtc3, Tmx1, Tnfaip3, Tnfrsf13b, Tnip1, Tns3, Tns4, Tob1, Tom1l1, Tom1l2, Tomm20l, Tpd52l1, Tph2, Tpo, Traf3, Traf3ip2, Traf4, Trappc10,
Trdn, Trhde, Trib2, Trim11, Trim37, Trim7, Trip11, Trmt11, Trpm2, Tsfm, Tspan15, Tspan17, Tspan8, Tspyl1, Tspyl4, Ttc1, Ttc19, Ttc7b, Tube1, Tug1, Twist1, Txlnb, Txnrd1, Tysnd1, Ube2d1,
Ube2e1, Ube2g1, Ube2g2, Ube2n, Ublcp1, Ubqln1, Ubr7, Ubtd2, Ugp2, Ulk2, Unc5b, Upb1, Upp1, Uqcr10, Uqcr11, Uqcrfs1, Usp15, Usp25, Usp32, Usp36, Usp43, Usp44, Ust, Utp18, Utp20,
Utp6, Utrn, Vash1, Vdac1, Vezf1, Vezt, Vgll2, Vip, Vnn1, Vpreb3, Vps13b, Vps26a, Vps53, Vps54, Vrk1, Vrk2, Vsnl1, Vstm2a, Vta1, Vwc2, Wasf1, Wdfy2, Wdr18, Wdr25, Wdr37,
Wdr89, Wfikkn2, Wif1, Wipi1, Wnk2, Wnt3, Wnt3a, Wnt5a, Wnt9a, Wsb1, Wscd1, Wwc1, Xbp1, Xpo1, Xpo7, Xpot, Xtbd1, Yeats4, Ykt6, Ylpm1, Ypel2, Ywhae, Ywhaq, Zbtb2, Zbtb20,
Zbtb24, Zbtb7a, Zc3h12d, Zdhhc17, Zfc3h1, Zfp3, Zfp36l1, Zfp62, Zfpm2, Zfr2, Zmat5, Zmiz1, Zmiz2, Zmynd11, Znrf3, Zpbp, Zswim6, Zwint, Zzef1
